# Ganglioside GD1a (d18:0/25:0)

Organism: Homo sapiens
Source: Harmonizome dataset HMDB Metabolites of Enzymes
Set type: metabolite
Association: protein-metabolite associations by manual literature curation
Measurement: association by literature curation

Genes (39):
- PIGY (phosphatidylinositol glycan anchor biosynthesis class Y)
- PIGC (phosphatidylinositol glycan anchor biosynthesis class C)
- PIGL (phosphatidylinositol glycan anchor biosynthesis class L)
- B3GALT5 (beta-1,3-galactosyltransferase 5)
- PIGF (phosphatidylinositol glycan anchor biosynthesis class F)
- B3GNT5 (UDP-GlcNAc:betaGal beta-1,3-N-acetylglucosaminyltransferase 5)
- CD1A (CD1a molecule)
- PIGQ (phosphatidylinositol glycan anchor biosynthesis class Q)
- PIGO (phosphatidylinositol glycan anchor biosynthesis class O)
- LBP (lipopolysaccharide binding protein)
- PIGX (phosphatidylinositol glycan anchor biosynthesis class X)
- PIGT (phosphatidylinositol glycan anchor biosynthesis class T)
- GBA2 (glucosylceramidase beta 2)
- PIGP (phosphatidylinositol glycan anchor biosynthesis class P)
- CPTP (ceramide-1-phosphate transfer protein)
- PIGN (phosphatidylinositol glycan anchor biosynthesis class N)
- NPC2 (NPC intracellular cholesterol transporter 2)
- PIGW (phosphatidylinositol glycan anchor biosynthesis class W)
- PLEKHA8 (pleckstrin homology domain containing A8)
- PIGB (phosphatidylinositol glycan anchor biosynthesis class B)
- PIGM (phosphatidylinositol glycan anchor biosynthesis class M)
- CD1E (CD1e molecule)
- GM2A (ganglioside GM2 activator)
- PIGA (phosphatidylinositol glycan anchor biosynthesis class A)
- PIGZ (phosphatidylinositol glycan anchor biosynthesis class Z (Gwada blood group))
- PIGU (phosphatidylinositol glycan anchor biosynthesis class U)
- GBGT1 (globoside alpha-1,3-N-acetylgalactosaminyltransferase 1 (FORS blood group))
- PIGG (phosphatidylinositol glycan anchor biosynthesis class G (EMM blood group))
- PIGK (phosphatidylinositol glycan anchor biosynthesis class K)
- CD1C (CD1c molecule)
- GLTP (glycolipid transfer protein)
- CD1B (CD1b molecule)
- PLEKHA8P1 (pleckstrin homology domain containing A8 pseudogene 1)
- PIGV (phosphatidylinositol glycan anchor biosynthesis class V)
- CD1D (CD1d molecule)
- PIGH (phosphatidylinositol glycan anchor biosynthesis class H)
- PIGS (phosphatidylinositol glycan anchor biosynthesis class S)
- GPAA1 (glycosylphosphatidylinositol anchor attachment 1)
- GLTPD2 (glycolipid transfer protein domain containing 2)

Link: http://www.hmdb.ca/metabolites/HMDB11789
